skeletal muscle satellite cell activation
Homo sapiens, Gene Ontology annotations

The change of a skeletal muscle satellite cell from a mitotically quiescent to a mitotically active state following exposure to some activating factor such as a cellular or soluble ligand. In adult muscle, satellite cells become activated to divide and differentiate in response to muscle damage.

Identifier: GO:0014719
Parent terms: is a cell activation
Child terms with annotated genes: satellite cell activation involved in skeletal muscle regeneration (1)
Aspect: biological process
Evidence codes: IEA electronic annotation; ISS sequence or structural similarity

Genes annotated directly (2):
- EPHB1 (EPH receptor B1): involved in, ISS; IEA
- MEGF10 (multiple EGF like domains 10): involved in, ISS; IEA

Further genes annotated to more specific terms (1):
- XIRP1 (xin actin binding repeat containing 1)
